Organism: Mus musculus
Source: RegNetwork

Targets (22):
- Aurka (aurora kinase A)
- Ccna1 (cyclin A1)
- Ccna2 (cyclin A2)
- Ccnd1 (cyclin D1)
- Ccne1 (cyclin E1)
- Ccne2 (cyclin E2)
- Ccnh (cyclin H)
- Cdk2 (cyclin dependent kinase 2)
- Cdk7 (cyclin dependent kinase 7)
- Cdkn1a (cyclin dependent kinase inhibitor 1A)
- E2f1 (E2F transcription factor 1)
- E2f2 (E2F transcription factor 2)
- Hnrnpa1 (heterogeneous nuclear ribonucleoprotein A1)
- Mnat1 (menage a trois 1)
- Orc1 (origin recognition complex, subunit 1)
- Orc2 (origin recognition complex, subunit 2)
- Orc4 (origin recognition complex, subunit 4)
- Orc5 (origin recognition complex, subunit 5)
- Orc6 (origin recognition complex, subunit 6)
- Rb1 (RB transcriptional corepressor 1)
- Tfdp2 (transcription factor Dp 2)
- Usf1 (upstream transcription factor 1)

Regulator: E2f3 (E2F transcription factor 3)
